Organism: Mus musculus
Source: miEAA, miRTarBase mature

microRNAs (5):
mmu-miR-124-3p, mmu-miR-149-5p, mmu-miR-340-5p, mmu-miR-34b-5p, mmu-miR-5101

microRNA set: Ctnnd1
